Compound: dichlorisone
Species: Homo sapiens
Database: Probes & Drugs

Targets (4):
- HIF1A (hypoxia inducible factor 1 subunit alpha): biochemical pActivity 8.3
- POLB (DNA polymerase beta): biochemical pActivity 5.1
- AR (androgen receptor): biochemical pActivity 6.89
- PGR (progesterone receptor): biochemical pActivity 6.76
